TMEM9
Homo sapiens, miEAA, NPInter mature

microRNAs (9):
- hsa-miR-125b-5p
- hsa-miR-136-3p
- hsa-miR-186-3p
- hsa-miR-3176
- hsa-miR-383-5p
- hsa-miR-4297
- hsa-miR-505-3p
- hsa-miR-647
- hsa-miR-665
